GO term: positive regulation of DNA repair
Species: Sus scrofa
Database: Gene Ontology annotations
Description: Any process that activates or increases the frequency, rate or extent of DNA repair.
Identifier: GO:0045739
Synonyms: up regulation of DNA repair; up-regulation of DNA repair; upregulation of DNA repair
Parent terms: is a regulation of DNA repair; is a positive regulation of response to stimulus; is a positive regulation of DNA metabolic process
Regulates: positively regulates DNA repair
Child terms with annotated genes: positive regulation of mismatch repair (2); positive regulation of single strand break repair (1); positive regulation of base-excision repair (1); positive regulation of double-strand break repair (58)
Aspect: biological process
Evidence codes: IBA biological aspect of ancestor; IEA electronic annotation; ISS sequence or structural similarity

Genes annotated directly (5):
- EYA1 (EYA transcriptional coactivator and phosphatase 1): involved in, IBA; IEA
- EYA3 (EYA transcriptional coactivator and phosphatase 3): involved in, IBA; IEA
- UIMC1 (ubiquitin interaction motif containing 1): involved in, IBA; IEA; ISS
- EYA4 (EYA transcriptional coactivator and phosphatase 4): involved in, IBA
- EYA2 (EYA transcriptional coactivator and phosphatase 2): involved in, IBA

Genes annotated directly: involved in, IEA (24):
- CEBPG (CCAAT enhancer binding protein gamma)
- RNF168 (ring finger protein 168)
- RUVBL2 (RuvB like AAA ATPase 2)
- INO80 (INO80 complex ATPase subunit)
- CCDC117 (coiled-coil domain containing 117)
- BABAM1 (BRISC and BRCA1 A complex member 1)
- SMCHD1 (structural maintenance of chromosomes flexible hinge domain containing 1)
- BRCC3 (BRCA1/BRCA2-containing complex subunit 3)
- BABAM2 (BRISC and BRCA1 A complex member 2)
- INO80D (INO80 complex subunit D)
- RNF8 (ring finger protein 8)
- TFPT (TCF3 fusion partner)
- WRAP53 (WD repeat containing antisense to TP53)
- ACTL6A (actin like 6A)
- NFRKB (nuclear factor related to kappaB binding protein)
- INO80C (INO80 complex subunit C)
- BRCA1 (BRCA1 DNA repair associated)
- FGF10 (fibroblast growth factor 10)
- TRIM28 (tripartite motif containing 28)
- ABRAXAS1 (abraxas 1, BRCA1 A complex subunit)
- DHX9 (DExH-box helicase 9)
- TIGAR (TP53 induced glycolysis regulatory phosphatase)
- NPAS2 (neuronal PAS domain protein 2)
- TMEM161A (transmembrane protein 161A)

Further genes annotated to more specific terms (58):
- FAM168A (family with sequence similarity 168 member A)
- DMAP1 (DNA methyltransferase 1 associated protein 1)
- FH (fumarate hydratase)
- CREBBP (CREB binding protein)
- ARID2 (AT-rich interaction domain 2)
- RAD50 (RAD50 double strand break repair protein)
- SKP2 (S-phase kinase associated protein 2)
- PELI1 (pellino E3 ubiquitin protein ligase 1)
- KMT5C (lysine methyltransferase 5C)
- WDR48 (WD repeat domain 48)
- VPS72 (vacuolar protein sorting 72 homolog)
- SLF1 (SMC5-SMC6 complex localization factor 1)
- MAD2L2 (mitotic arrest deficient 2 like 2)
- SHLD1 (shieldin complex subunit 1)
- SIRT6 (sirtuin 6)
- MRE11 (MRE11 homolog, double strand break repair nuclease)
- RIF1 (replication timing regulatory factor 1)
- SHLD3 (shieldin complex subunit 3)
- TIMELESS (timeless circadian regulator)
- PRKCG (protein kinase C gamma)
- PNKP (polynucleotide kinase 3'-phosphatase)
- PIAS4 (protein inhibitor of activated STAT 4)
- SLF2 (SMC5-SMC6 complex localization factor 2)
- MORF4L2 (mortality factor 4 like 2)
- FUS (FUS RNA binding protein)
- PARP1 (poly(ADP-ribose) polymerase 1)
- ZCWPW1 (zinc finger CW-type and PWWP domain containing 1)
- SPIRE1 (spire type actin nucleation factor 1)
- ATM (ATM serine/threonine kinase)
- SPIRE2 (spire type actin nucleation factor 2)
- UBE2V2 (ubiquitin conjugating enzyme E2 V2)
- KAT5 (lysine acetyltransferase 5)
- MBTD1 (mbt domain containing 1)
- HDGFL2 (HDGF like 2)
- MGMT (O-6-methylguanine-DNA methyltransferase)
- ING3 (inhibitor of growth family member 3)
- UCHL3 (ubiquitin C-terminal hydrolase L3)
- AGER (advanced glycosylation end-product specific receptor)
- ACTB (actin beta)
- WAS (WASP actin nucleation promoting factor)
- SHLD2 (shieldin complex subunit 2)
- FMN2 (formin 2)
- FOXM1 (forkhead box M1)
- HDAC10 (histone deacetylase 10)
- HELQ (helicase, POLQ like)
- SPIDR (scaffold protein involved in DNA repair)
- EPC2 (enhancer of polycomb homolog 2)
- BRD8 (bromodomain containing 8)
- MEAF6 (MYST/Esa1 associated factor 6)
- PRKDC (protein kinase, DNA-activated, catalytic subunit)
- FANCB (FA complementation group B)
- WHR1 (winged helix repair factor 1)
- PARP3 (poly(ADP-ribose) polymerase family member 3)
- EP400 (E1A binding protein p400)
- MRGBP (MRG domain binding protein)
- DDX11 (DEAD/H-box helicase 11)
- RAD51AP1 (RAD51 associated protein 1)
- YEATS4 (YEATS domain containing 4)
